Gene list: PeBoW complex
Species: Homo sapiens
Database: Enrichr library Jensen COMPARTMENTS
Set type: proteins located in a subcellular compartment
Resource: http://compartments.jensenlab.org/

Genes (12):
- EIF4EBP1 (eukaryotic translation initiation factor 4E binding protein 1)
- MYLK (myosin light chain kinase)
- NLE1 (notchless homolog 1)
- H1-0 (H1.0 linker histone)
- BOP1 (BOP1 ribosomal biogenesis factor)
- SUMO1 (small ubiquitin like modifier 1)
- MDN1 (midasin AAA ATPase 1)
- SUMO2 (small ubiquitin like modifier 2)
- DDX27 (DEAD-box helicase 27)
- GOLPH3 (golgi phosphoprotein 3)
- 28S
- EEF2K (eukaryotic elongation factor 2 kinase)
